diacylglycerol cholinephosphotransferase activity
Mus musculus, Gene Ontology annotations

Catalysis of the reaction: CDP-choline + 1,2-diacylglycerol = CMP + a phosphatidylcholine.

Identifier: GO:0004142
Parent terms: is a CDP-alcohol phosphatidyltransferase activity
Aspect: molecular function
Evidence codes: IBA biological aspect of ancestor; IEA electronic annotation; ISO sequence orthology; ISS sequence or structural similarity

Genes annotated directly (2):
- Cept1 (choline/ethanolaminephosphotransferase 1): enables, IEA; ISS; IBA; ISO
- Chpt1 (choline phosphotransferase 1): enables, IEA; ISS; IBA; ISO
